dipeptidase activity
Gallus gallus, Gene Ontology annotations

Catalysis of the hydrolysis of a dipeptide.

Identifier: GO:0016805
Parent terms: is a exopeptidase activity
Child terms with annotated genes: metallodipeptidase activity (8); proline dipeptidase activity (1)
Aspect: molecular function
Evidence codes: IBA biological aspect of ancestor; IEA electronic annotation

Genes annotated directly (1):
- CNDP1 (carnosine dipeptidase 1): enables, IBA; IEA

Genes annotated directly: enables, IEA; IBA (4):
PM20D2, DPEP1, DPEP2, CNDP2

Genes annotated directly: enables, IEA (5):
SCRN1, FOLH1, SCRN3, SCRN2, LOC424109

Further genes annotated to more specific terms (5):
- ACE (angiotensin I converting enzyme)
- ADAM10 (ADAM metallopeptidase domain 10)
- ADAM17 (ADAM metallopeptidase domain 17)
- CPQ (carboxypeptidase Q)
- PEPD (peptidase D)
